Gene list: GOBP_RESPONSE_TO_VASOPRESSIN
Species: Homo sapiens
Database: MSigDB 2026.2.Hs, GO biological process
Description: response to vasopressin
Exact source: GO:1904116

Members (7):
ADCY6, CDC6, PLCB1, SCNN1A, SCNN1B, SCNN1D, SCNN1G
